Organism: Homo sapiens
Source: Alliance of Genome Resources disease annotations
Evidence codes: IEA electronic annotation; IEP expression pattern

Associated genes (1):
- CFTR (CF transmembrane conductance regulator): marker, IEP PMID:19012687 | marker via orthology, IEA based on Cftr (Rno)

Disease: salpingitis
A fallopian tube disease that is characterized by inflammation of the fallopian tube.
Identifier: DOID:5733
Synonyms: salpingitides
Parent terms: is a pelvic inflammatory disease; is a fallopian tube disease
